# polyneuropathy due to drug

Organism: Rattus norvegicus
Source: Rat Genome Database disease ontology annotations
Evidence codes: ISO sequence orthology

Genes annotated directly (2):
- Ercc4 (ERCC excision repair 4, endonuclease catalytic subunit): treatment, ISO PMID:35135151
- Ercc6 (ERCC excision repair 6, chromatin remodeling factor): treatment, ISO PMID:35135151

Identifier: DOID:14184
Parent terms: is a inflammatory and toxic neuropathy
